# abnormal megakaryocyte-erythroid progenitor cell morphology

Organism: Mus musculus
Source: Mouse Genome Informatics, Mammalian Phenotype annotations of single-gene genotypes

any structural anomaly of a progenitor cell committed to the megakaryocyte and erythroid lineages

Genes whose perturbation gives this phenotype (1):
- Ang (angiogenin, ribonuclease, RNase A family, 5): Ang<tm1Dats>/Ang<tm1Dats> PMID:27518564

Further genes annotated to more specific terms (7):
Slfn14, Ercc1, Son, Cdk19, Tmigd3, Zfand2b, Ifng

Identifier: MP:0013702
Synonyms: abnormal CFU-EM morphology; abnormal CFU-MegE morphology; abnormal colony forming unit erythroid megakaryocyte morphology; abnormal Meg/E progenitor morphology; abnormal megakaryocyte/erythrocyte progenitor morphology; abnormal megakaryocyte/erythroid progenitor cell morphology
Parent terms: is a abnormal myeloid cell morphology; is a abnormal hematopoietic precursor cell morphology
Child terms with annotated genes: abnormal megakaryocyte-erythroid progenitor cell number (7)
